Organism: Homo sapiens
Source: miEAA, miRPathDB GO Biological process mature

microRNAs (11):
hsa-let-7e-5p, hsa-miR-210-3p, hsa-miR-145-5p, hsa-miR-100-5p, hsa-miR-199a-3p, hsa-miR-184, hsa-miR-518c-3p, hsa-miR-99a-5p, hsa-miR-425-3p, hsa-let-7b-5p, hsa-miR-125a-5p

microRNA set: energy derivation by oxidation of organic compounds
